# response to caffeine

Organism: Mus musculus
Source: Gene Ontology annotations
Aspect: biological process
Evidence codes: IDA direct assay; IEA electronic annotation; IMP mutant phenotype; ISO sequence orthology

Any process that results in a change in state or activity of a cell or an organism (in terms of movement, secretion, enzyme production, gene expression, etc.) as a result of a caffeine stimulus. Caffeine is an alkaloid found in numerous plant species, where it acts as a natural pesticide that paralyzes and kills certain insects feeding upon them.

Genes annotated directly (7):
- Cad (carbamoyl-phosphate synthetase 2, aspartate transcarbamylase, and dihydroorotase): involved in, IEA
- Fkbp1a (FK506 binding protein 1a): acts upstream of or within, IMP PMID:15289441
- Gnal (guanine nucleotide binding protein, alpha stimulating, olfactory type): acts upstream of or within, IMP PMID:11404425
- Hdac1 (histone deacetylase 1): involved in, IEA
- Irs1 (insulin receptor substrate 1): involved in, ISO
- Prkaa2 (protein kinase, AMP-activated, alpha 2 catalytic subunit): involved in, ISO
- Ryr2 (ryanodine receptor 2, cardiac): acts upstream of or within, IDA PMID:14593104 | involved in, IDA PMID:10473538; IEA; ISO

Genes annotated directly: involved in, ISO; IEA (4):
Adora2a Ryr1 Prss2 Prkaa1

Further genes annotated to more specific terms (9):
Cacna1s, Casq2, Gstm7, Ryr3, Selenon, Slc8a1, Tmem38a, Tmem38b, Trpa1

Identifier: GO:0031000
Parent terms: is a response to purine-containing compound; is a response to alkaloid
Child terms with annotated genes: cellular response to caffeine (11)
